# M15.121

Organism: Homo sapiens
Source: BloodGen3 blood transcription modules
Method: co-expression across 16 blood transcriptome conditions

Genes (14):
AP3D1, BUD31, CPNE1, FCHO1, H3-3A, ITM2B, LOC440926, MTPN, NFKB2, NOMO2, PARVG, SAMD4B, SUPT4H1, WAS

Module aggregate: A31
